# PMC5828413 F3

Organism: Homo sapiens
Source: Enrichr library PFOCR Pathways 2023
Set type: genes read from a pathway figure of a published paper
Resource: https://pfocr.wikipathways.org/

Genes (63):
ADARB2 AGT ALK ARHGAP42 ARL15 ATXN2 CFL1 CSK CTIF CYP17A1 CYP24A1 DAP DISC1 DNAJC5B EIF4G3 FES FIGN FMN2 FRMD4A GNG2 GOSR2 GRM7 GSTO2 HFE HIF1A
HNF1A HS3ST2 IMMP2L LSP1 MACROD2 MAGI1 MAP4 MECOM MELK MIA MRAS MSRA MTHFR NALCN NAV2 NFIA NLRP11 NMT1 NOS1 PAPPA PNLIPRP3 PPP2R2C PTPRG RASD2 RBM19
RNF103 RPTOR SMARCA4 SYNE1 TET1 TLL1 TNS3 TTC27 TUBA1C WDR12 ZFP652 ZNF610 ZNF652

Study: PMC5828413
